Gene list: PMC6157899-pgen.1007642.s019.xlsx-E2F1 Q4 Leading Edge-Unnamed 24 E2F1
Species: Homo sapiens
Database: Enrichr library Rummagene transcription factors
Study: PMC6157899
Set type: gene sets mined from supplementary tables of open-access papers
Resource: https://rummagene.com/

Genes (118):
- PRRT2 (proline rich transmembrane protein 2)
- KIF4B (kinesin family member 4B)
- ARID4A (AT-rich interaction domain 4A)
- CTDSP1 (CTD small phosphatase 1)
- OSBPL9 (oxysterol binding protein like 9)
- SLC30A3 (solute carrier family 30 member 3)
- PRRC2C (proline rich coiled-coil 2C)
- PRKACA (protein kinase cAMP-activated catalytic subunit alpha)
- HNRNPA1L3 (heterogeneous nuclear ribonucleoprotein A1 like 3)
- KIF4A (kinesin family member 4A)
- ATF7 (activating transcription factor 7)
- DDX42 (DEAD-box helicase 42)
- ZNF362 (zinc finger protein 362)
- PKN2 (protein kinase N2)
- NASP (nuclear autoantigenic sperm protein)
- SRSF2 (serine and arginine rich splicing factor 2)
- SH3KBP1 (SH3 domain containing kinase binding protein 1)
- DCLRE1A (DNA cross-link repair 1A)
- TMUB2 (transmembrane and ubiquitin like domain containing 2)
- MELK (maternal embryonic leucine zipper kinase)
- SIK2 (salt inducible kinase 2)
- ID3 (inhibitor of DNA binding 3)
- UXT (ubiquitously expressed prefoldin like chaperone)
- SEMA5A (semaphorin 5A)
- RPS6KA3 (ribosomal protein S6 kinase A3)
- PPP1R8 (protein phosphatase 1 regulatory subunit 8)
- MCM4 (minichromosome maintenance complex component 4)
- HNRNPA2B1 (heterogeneous nuclear ribonucleoprotein A2/B1)
- ZEB2 (zinc finger E-box binding homeobox 2)
- PATZ1 (POZ/BTB and AT hook containing zinc finger 1)
- SLC39A9 (solute carrier family 39 member 9)
- CLSPN (claspin)
- SMC3 (structural maintenance of chromosomes 3)
- SIN3A (SIN3 transcription regulator family member A)
- POLE2 (DNA polymerase epsilon 2, accessory subunit)
- HNRNPA1L2 (heterogeneous nuclear ribonucleoprotein A1 like 2)
- CDC6 (cell division cycle 6)
- DNAJC11 (DnaJ heat shock protein family (Hsp40) member C11)
- NHLRC2 (NHL repeat containing 2)
- SKP2 (S-phase kinase associated protein 2)
- E2F7 (E2F transcription factor 7)
- GPD1L (glycerol-3-phosphate dehydrogenase 1 like)
- LYAR (Ly1 antibody reactive)
- ARPC1A (actin related protein 2/3 complex subunit 1A)
- KNTC1 (kinetochore associated 1)
- UNG (uracil DNA glycosylase)
- EIF5AL1 (eukaryotic translation initiation factor 5A like 1)
- CDC45 (cell division cycle 45)
- WEE1 (WEE1 G2 checkpoint kinase)
- EZH2 (enhancer of zeste 2 polycomb repressive complex 2 subunit)
- SYNPO (synaptopodin)
- FBXO5 (F-box protein 5)
- FBXO9 (F-box protein 9)
- SLBP (stem-loop histone mRNA binding protein)
- ERG (ETS transcription factor ERG)
- PPP2R5E (protein phosphatase 2 regulatory subunit B'epsilon)
- SP2 (Sp2 transcription factor)
- RTF1 (RTF1 homolog, Paf1/RNA polymerase II complex component)
- PPP1CC (protein phosphatase 1 catalytic subunit gamma)
- E2F8 (E2F transcription factor 8)
- HMGN2 (high mobility group nucleosomal binding domain 2)
- OBI1 (ORC ubiquitin ligase 1)
- SPRED2 (sprouty related EVH1 domain containing 2)
- PRIM1 (DNA primase subunit 1)
- WASF2 (WASP family member 2)
- VEGFB (vascular endothelial growth factor B)
- ETV4 (ETS variant transcription factor 4)
- KPNB1 (karyopherin subunit beta 1)
- HMGB1 (high mobility group box 1)
- UBE2D3 (ubiquitin conjugating enzyme E2 D3)
- DBR1 (debranching RNA lariats 1)
- PRKDC (protein kinase, DNA-activated, catalytic subunit)
- PKMYT1 (protein kinase, membrane associated tyrosine/threonine 1)
- PRKCSH (PRKCSH beta subunit of glucosidase II)
- RMI2 (RecQ mediated genome instability 2)
- TUG1 (taurine up-regulated 1)
- SRSF1 (serine and arginine rich splicing factor 1)
- TPM1 (tropomyosin 1)
- PCNA (proliferating cell nuclear antigen)
- HNRNPD (heterogeneous nuclear ribonucleoprotein D)
- FCF1 (FCF1 rRNA-processing protein)
- E2F1 (E2F transcription factor 1)
- HNRNPA3 (heterogeneous nuclear ribonucleoprotein A3)
- CIT (citron rho-interacting serine/threonine kinase)
- SASS6 (SAS-6 centriolar assembly protein)
- STMN1 (stathmin 1)
- DNAI4 (dynein axonemal intermediate chain 4)
- HOXA9 (homeobox A9)
- RFC1 (replication factor C subunit 1)
- PDZD11 (PDZ domain containing 11)
- CBX5 (chromobox 5)
- RPA2 (replication protein A2)
- BRMS1L (BRMS1 like transcriptional repressor)
- TREX2 (three prime repair exonuclease 2)
- RPS6KA5 (ribosomal protein S6 kinase A5)
- HNRNPA1 (heterogeneous nuclear ribonucleoprotein A1)
- RHD (Rh blood group D antigen)
- HOXA7 (homeobox A7)
- RANBP1 (RAN binding protein 1)
- NUP153 (nucleoporin 153)
- ZCCHC8 (zinc finger CCHC-type containing 8)
- ERH (ERH mRNA splicing and mitosis factor)
- RAD51 (RAD51 recombinase)
- POLA2 (DNA polymerase alpha 2, accessory subunit)
- PPP2R1A (protein phosphatase 2 scaffold subunit Aalpha)
- FAU (FAU ubiquitin like and ribosomal protein S30 fusion)
- IPO9 (importin 9)
- BORA (BORA aurora kinase A activator)
- RHCE (Rh blood group CcEe antigens)
- STAG2 (STAG2 cohesin complex component)
- NFYC (nuclear transcription factor Y subunit gamma)
- CTPS2 (CTP synthase 2)
- FMO4 (flavin containing dimethylaniline monoxygenase 4)
- EIF5A (eukaryotic translation initiation factor 5A)
- ARRB2 (arrestin beta 2)
- CTCF (CCCTC-binding factor)
- HSBP1 (heat shock factor binding protein 1)
- RIBC1 (RIB43A domain with coiled-coils 1)
